# gon_male_dtc anterior

Organism: Caenorhabditis elegans
Source: WormBase anatomy annotations

Distal tip cell, inhibits meiosis in nearby germ cells, anterior

Genes expressed here (5):
- exc-9 (Cysteine-rich protein 1): WBPaper00031650
- him-4 (EGF-like domain-containing protein;Ig-like domain-containing protein): WBPaper00004627
- hlh-2 (Helix-loop-helix protein hlh-2): WBPaper00033102
- lag-2 (Protein lag-2): WBPaper00005116
- ten-1 (EGF-like domain-containing protein;Teneurin-1;Tox-GHH domain-containing protein): WBPaper00025239; WBPaper00036313 | enriched, WBPaper00048690

Genes expressed here: enriched, WBPaper00048690 (616):
clh-3, sid-1, pch-2, Y47G7B.2, pes-7, C10A4.3, zwl-1, ZK177.11, cku-80, orc-3, C37H5.14, srsx-6, K10D3.6, T24C12.1, fbxc-39, fbxa-115, psf-2, col-181, ung-1, clec-119, mus-101, H12D21.10, ZK688.7, C47D12.5, fbxc-36,
glna-1, drl-1, enu-3.6, R11H6.4, T24E12.11, fbxa-83, C23G10.1, F07H5.10, wdr-5.3, F36D3.1, F23D12.10, C10A4.1, F47B10.9, W09D6.1, lam-3, fbxa-11, F16B12.4, M03C11.6, plc-3, nhr-148, T05A8.8, twk-5, T09B9.4, chk-1, decr-1.2,
B0303.14, ZK930.4, set-12, T22C8.4, ced-6, sir-2.3, cul-6, hhat-2, nnt-1, T16G12.9, try-11, nhr-2, phf-31, swt-4, nhr-144, F12E12.12, F16B12.7, T12G3.2, tipn-1, H05L14.2, twk-22, nhr-286, ent-2, ZC84.6, C48B4.8,
M05D6.9, ceh-89, ceh-83, H03G16.5, mboa-3, dhps-1, C50H2.4, K06B9.4, sel-7, F31D5.6, ZK1053.4, K08C7.4, col-81, W01C9.2, msh-6, pola-1, btb-10, C55C3.1, B0432.10, tdpt-1, K03H1.7, T02E1.8, syp-3, nrf-6, F53C3.7,
psf-3, M01G12.14, F53E10.5, srg-34, frpr-1, C27A12.4, F13A2.9, F19B2.6, ZK930.5, pals-27, pho-10, glp-1, twk-1, che-14, F59E11.6, ZC239.5, C30G7.5, F58E2.4, F09F7.5, C03B1.4, his-42, K09C4.7, W03F9.4, C39B10.3, F17A2.13,
hlb-1, ska-3, tsp-13, mom-1, C44B7.11, Y42H9AR.2, acdh-5, fkh-6, dscc-1, abhd-5.1, F34H10.4, Y6E2A.5, hcp-6, T21D12.7, ces-2, D1005.4, Y41D4B.15, W01C9.1, F26F4.8, best-15, ceeh-1, K07F5.12, gpr-2, agns-1, arg-1,
F14B8.6, oac-7, ham-1, algn-6, mig-21, mre-11, T24E12.3, R119.5, F49E2.2, rrf-2, C07B5.6, rpn-6.2, ptr-12, F32E10.5, rad-51, pyr-1, cip-2A, C36B7.2, ztf-16, san-1, F53C3.8, C04H5.7, trpa-1, T10B5.2, gtnt-51,
T24D5.3, F28H1.1, F42C5.3, T14F9.2, fbxa-69, C06B8.7, chl-1, C18E3.1, C18E3.3, brd-1, Y69A2AR.28, rgs-11, tmem-135, dex-1, pals-31, T03F1.6, Y41D4B.6, Y66C5A.2, T05A8.7, mod-5, lin-32, C03B1.3, mlc-7, F13A2.5, F20D6.9,
C35D10.8, ndx-2, nhr-111, Y39B6A.42, fbxc-51, nhr-67, sdz-12, K02E7.6, gbh-1, T28F4.3, F15D4.5, nhr-25, Y39G10AL.1, spe-46, W01A11.1, sws-1, pold-2, col-63, C02F5.10, taf-11.2, srlf-27, lsy-12, Y113G7B.15, F19B10.10, F48G7.10,
dsl-6, F31B9.3, R07E5.6, Y48A6C.1, fax-1, fbxl-2, C39B5.2, lpd-2, nhr-162, K05C4.3, orc-5, xtr-2, T12G3.4, C42C1.3, ptd-2, Y39A1A.2, sago-2, set-21, cpg-24, F55B12.10, try-12, T04A6.2, F48A11.4, B0212.3, nefr-1,
C24H10.3, nhr-177, Y39E4B.5, C33A11.2, dna-2, C44C10.5, cec-2, cog-1, T16H12.2, F02E11.3, afmd-2, Y8A9A.4, cdk-2, T13G4.5, ceh-75, cdt-2, F13A7.14, D1086.3, nhr-140, F19B10.2, T20B12.4, fkb-7, duxl-1, F14F8.14, cyd-1,
F25B3.5, sup-35, etfm-1, lem-4, F56C11.5, inx-8, F54H12.5, mcm-2, gpn-1, efhd-1, mam-2, Y56A3A.30, pri-1, ari-1.3, F42A8.1, oct-2, K03H9.3, nhr-139, C29F9.5, F32D1.7, F44A6.3, K07A1.13, C03B1.14, zip-7, F54B11.8,
clec-147, mina-1, lin-26, B0432.9, F19B10.5, inx-9, ptr-25, B0454.6, nhr-263, srr-2, mes-4, C06E4.8, cdc-7, nhr-18, sprp-4, ckb-3, T02H6.9, T19B10.5, irld-1, nhr-60, F22E5.13, W06D11.1, Y75B8A.23, H27M09.5, skpt-1,
F26F4.5, T14G8.2, ins-37, F54D10.5, sex-1, T22F3.12, his-38, Y106G6A.4, ced-3, F23C8.8, Y46G5A.8, Y47D3A.1, fbxa-2, atg-10, ensh-1, wee-1.3, nta-1, npp-22, H01M10.2, F23C8.1, pes-8, R04B5.7, gst-16, M79.2, T06G6.5,
C16C10.9, ceh-22, srsx-7, T27A1.1, xpo-2, T13F2.6, col-71, spe-21, C14C11.2, hpr-9, irld-21, ctf-4, Y97E10AL.1, T04D3.1, gem-4, nhr-194, ZK899.2, col-101, irk-2, scc-1, set-32, nhr-170, jmjd-3.3, ceh-8, mbtr-1,
polg-1, F01G4.4, cdt-1, nhr-256, sto-1, pos-1, sdz-27, spr-3, cyp-13A2, K02E10.6, csc-1, chtb-2, pif-1, C03C10.2, W04A8.1, C43E11.5, ZC308.4, F59E11.7, nhr-211, H16D19.4, F23C8.7, T06G6.4, mcm-10, F48F7.3, gyg-2,
F56H11.6, Y4C6B.1, taf-6.1, igdb-3, Y69A2AR.19, ZK616.2, B0238.9, F42C5.4, nhr-195, F20G4.2, C17E4.11, C49F5.6, W03A5.2, dzpr-1, F14H12.7, msh-4, gpr-1, F14F9.4, tnsl-1, Y53F4B.9, clc-2, C07H6.9, tcab-1, jmjd-3.2, hil-6,
set-10, sep-1, C29G2.2, cye-1, rnh-1.2, cutl-14, hen-1, Y75B8A.33, C39E6.2, pals-26, R03H10.6, rml-5, Y81B9A.2, pugs-9, W01A8.2, ceh-1, T04A6.3, sys-1, F13A2.1, slc-36.3, C10A4.7, rsa-2, C56E6.2, srz-85, fncm-1,
ifas-1, C29F9.6, Y39H10B.2, Y119C1B.1, K08H2.4, C09D4.6, fbxa-143, math-44, Y82E9BR.1, fbxb-7, F56D2.2, C01G6.3, fbxc-42, F32H2.11, Y56A3A.33, atm-1, cyp-34A6, M02D8.3, C06E1.1, fbxc-40, rmh-2, com-1, C25F9.2, Y54F10BM.13, cyp-34A5,
K06A1.2, C15F1.5, C07D10.5, mct-6, F25B3.4, fem-3, nhr-76, ZK795.2, Y82E9BR.17, rif-1.1, srsx-25, H09G03.1, F19B10.1, F34D10.9, C50D2.10, mter-4, B0432.8, R10E11.9, F19B10.4, zif-1, Y38H6C.16, W06D4.3, hpr-17, dog-1, F25E5.5,
tag-52, ZK1248.17, F21G4.1, Y46G5A.7, cyp-13A1, K08F4.3, R07E5.5, fcd-2, gly-6, lep-5, lido-6, msh-2, C29E4.15, brc-1, ocam-1, R06C7.6, elo-7, Y87G2A.2, ZK1053.2, C16D2.1, trul-1, sdc-3, mpst-3, C28C12.1, gpa-9,
T10E9.8, T20F5.5, hasp-1, fbxb-101, F12E12.6, K03B8.8, fbxa-189, lin-29, sma-10, K05C4.10, arrd-21, F19D8.2, metl-6, cyp-33E2, F14H12.8, D2096.12, fbxa-72, fbxc-52, sbp-1, Y43D4A.5, chaf-2, nhr-206, C18H9.5, R10E4.3, T24E12.10,
C36B7.4, abts-4, D1005.2, kin-32, mnm-2, mut-14, C31H5.7, mes-1, pig-1, C06E2.5, M60.7, ect-2, nhr-163, tbx-9, Y48G1A.1, wht-6, T22B2.3, fbxa-179, Y59E1B.1, nhr-271, C05B5.5, dsh-2, T05H10.4, exo-1, Y37A1A.4,
dnsn-1, C31C9.7, sago-1, T25G12.11, Y41D4B.17, dsl-5, crn-4, ZK250.2, Y6E2A.4, pole-1, F32D1.8, Y6B3B.1, Y111B2A.27, F56H11.2, nonu-1, nhr-208, gpa-4, F35B3.3, Y54G2A.40, Y54G2A.36, Y62H9A.1, csa-1, sdz-1, F28B12.1, unc-84,
clc-5, ncr-2, lin-46, kri-1, ZK930.6, sld-2, fbxa-120, Y38H6C.15, duo-1, gpa-8, Y11D7A.7, ptr-8, F13A2.2, fbxb-45, F47G3.3, gad-2

Identifier: WBbt:0005064
Parent terms: is a male distal tip cell
